Organism: Arabidopsis thaliana
Source: Gene Ontology annotations
Aspect: biological process
Evidence codes: IEA electronic annotation; IMP mutant phenotype; TAS traceable author statement

Genes annotated directly (17):
- SDE5 (silencing defective 5): acts upstream of or within, TAS PMID:17397509
- AGO1 (Stabilizer of iron transporter SufD / Polynucleotidyl transferase): involved in, IMP (has input RNAcentral:URS000011F57F_3702) PMID:15469823
- RDR6 (RNA-dependent RNA polymerase 6): acts upstream of or within, IMP PMID:16131612; IMP PMID:16682354 | involved in, IMP (has input RNAcentral:URS000011F57F_3702) PMID:15469823
- SGS3 (XS domain-containing protein / XS zinc finger domain-containing protein-like protein): acts upstream of or within, IMP PMID:16131612; IMP PMID:16682354 | involved in, IMP (has input RNAcentral:URS000011F57F_3702) PMID:15469823
- HEN1 (double-stranded RNA binding protein-related / DsRBD protein-like protein): involved in, IMP (has input RNAcentral:URS000011F57F_3702) PMID:15469823
- DWA1 (DWD (DDB1-binding WD40 protein) hypersensitive to ABA 1): acts upstream of or within, IMP PMID:20634427
- THO1 (nuclear matrix protein-like protein): acts upstream of or within, IMP PMID:20634427
- DCL4 (dicer-like 4): acts upstream of or within, IMP PMID:16129836; IMP PMID:16699516 | involved in, IEA
- AGO7 (Argonaute family protein): acts upstream of or within, IMP PMID:16682356
- DCL2 (dicer-like 2): acts upstream of or within, IMP PMID:16699516; IMP PMID:16810317 | involved in, IEA
- DCL3 (dicer-like 3): acts upstream of or within, IMP PMID:16699516 | involved in, IEA
- HYL1 (dsRNA-binding domain-like superfamily protein): acts upstream of or within, IMP PMID:16889646
- DCL1 (dicer-like 1): acts upstream of or within, IMP PMID:16699516 | involved in, IMP (has input RNAcentral:URS000011F57F_3702) PMID:15469823; IEA
- DRB4 (double-stranded-RNA-binding protein 4): acts upstream of or within, IMP PMID:16682354
- TEX1 (Transducin/WD40 repeat-like superfamily protein): acts upstream of or within, IMP PMID:20634427
- SE (C2H2 zinc-finger protein SERRATE (SE)): acts upstream of or within, IMP PMID:16889646
- NAC052 (NAC domain containing protein 52): acts upstream of or within, IMP PMID:28207953

GO term: ta-siRNA processing
A process leading to the generation of a functional trans-acting small interfering RNA (ta-siRNA). ta-siRNAs function like miRNAs to guide cleavage of target mRNAs.
Identifier: GO:0010267
Synonyms: primary ta-siRNA processing; production of ta-siRNAs involved in RNA interference; RNA interference, production of ta-siRNAs
Parent terms: is a siRNA processing
